Organism: Homo sapiens
Source: Enrichr library Rummagene signatures
Set type: gene sets mined from supplementary tables of open-access papers
Resource: https://rummagene.com/

Labelled up (50):
ADI1, ADIPOR2, AIFM1, ARPC1B, CCNI, CCT4, CD74, CDC42EP2, CMTM3, CSNK1G2, DAG1, DAP, DDA1, DHX15, DNAJB6, ECI1, EPHX1, ETFB, HSPA4, HSPB3, IFRD1, KAT7, KLHDC3, LDHA, LGALS3BP,
MAP1LC3A, MAPRE3, MCTS1, MPHOSPH8, MRPS7, NDRG2, NDUFB7, NDUFS1, NDUFS8, NIPBL, NOP14, NSD1, PCGF3, PICALM, PINK1, PSMA2, PSMD11, RNASEK, SPIN1, STAT5B, TERF2IP, UBE2Z, UBE3A, USF2, WIPI1

Gene set: PMC3102668-pone.0019774.s020.xls-LR10 Vs LR9-up Regulation-Human Gene
Study: PMC3102668
